Organism: Caenorhabditis elegans
Source: Gene Ontology annotations
Aspect: biological process
Evidence codes: IBA biological aspect of ancestor

Genes annotated directly (1):
- pch-2 (Putative pachytene checkpoint protein 2): involved in, IBA

GO term: meiotic recombination checkpoint signaling
A signaling process that contributes to a meiotic recombination checkpoint, that acts during late prophase I (pachytene) and prevents segregation of homologous chromosomes until recombination is completed, ensuring proper distribution of the genetic material to the gametes.
Identifier: GO:0051598
Synonyms: meiotic recombination checkpoint; pachytene checkpoint; signal transduction involved in meiotic recombination checkpoint
Parent terms: is a meiotic cell cycle checkpoint signaling; is a negative regulation of meiotic nuclear division
